ARID2 (AT-rich interaction domain 2) (part 3 of 7)
Homo sapiens, GTRD 20.06

Method: at least one ChIP-seq meta-cluster of the factor in the promoter, -1000 to +100 bp from the transcription start site

Bound genes, continued:
ENSG00000227492, ENSG00000227540, ENSG00000227543, ENSG00000227589, ENSG00000227644, ENSG00000227671, ENSG00000227702, ENSG00000227710, ENSG00000227766, ENSG00000227775, ENSG00000227799, ENSG00000227803, ENSG00000227838, ENSG00000227857, ENSG00000227910, ENSG00000227946, ENSG00000227959, ENSG00000228015, ENSG00000228043, ENSG00000228065, ENSG00000228098, ENSG00000228144, ENSG00000228146, ENSG00000228175, ENSG00000228201,
ENSG00000228236, ENSG00000228242, ENSG00000228261, ENSG00000228265, ENSG00000228274, ENSG00000228288, ENSG00000228293, ENSG00000228323, ENSG00000228327, ENSG00000228350, ENSG00000228393, ENSG00000228404, ENSG00000228432, ENSG00000228450, ENSG00000228485, ENSG00000228506, ENSG00000228512, ENSG00000228613, ENSG00000228616, ENSG00000228624, ENSG00000228667, ENSG00000228700, ENSG00000228702, ENSG00000228709, ENSG00000228737,
ENSG00000228782, ENSG00000228791, ENSG00000228801, ENSG00000228814, ENSG00000228816, ENSG00000228839, ENSG00000228903, ENSG00000228917, ENSG00000228918, ENSG00000228933, ENSG00000228956, ENSG00000229068, ENSG00000229081, ENSG00000229122, ENSG00000229140, ENSG00000229204, ENSG00000229273, ENSG00000229291, ENSG00000229299, ENSG00000229334, ENSG00000229388, ENSG00000229389, ENSG00000229437, ENSG00000229473, ENSG00000229498,
ENSG00000229539, ENSG00000229582, ENSG00000229585, ENSG00000229609, ENSG00000229625, ENSG00000229666, ENSG00000229715, ENSG00000229766, ENSG00000229862, ENSG00000229927, ENSG00000229931, ENSG00000229947, ENSG00000229970, ENSG00000230021, ENSG00000230022, ENSG00000230046, ENSG00000230084, ENSG00000230091, ENSG00000230118, ENSG00000230124, ENSG00000230185, ENSG00000230198, ENSG00000230202, ENSG00000230289, ENSG00000230310,
ENSG00000230337, ENSG00000230400, ENSG00000230415, ENSG00000230438, ENSG00000230530, ENSG00000230555, ENSG00000230593, ENSG00000230603, ENSG00000230621, ENSG00000230630, ENSG00000230641, ENSG00000230658, ENSG00000230673, ENSG00000230695, ENSG00000230710, ENSG00000230832, ENSG00000230866, ENSG00000230910, ENSG00000230914, ENSG00000230918, ENSG00000230955, ENSG00000231154, ENSG00000231160, ENSG00000231170, ENSG00000231187,
ENSG00000231188, ENSG00000231196, ENSG00000231294, ENSG00000231304, ENSG00000231424, ENSG00000231441, ENSG00000231468, ENSG00000231536, ENSG00000231566, ENSG00000231584, ENSG00000231665, ENSG00000231770, ENSG00000231793, ENSG00000231808, ENSG00000231856, ENSG00000231881, ENSG00000231909, ENSG00000231916, ENSG00000231920, ENSG00000232022, ENSG00000232046, ENSG00000232065, ENSG00000232098, ENSG00000232104, ENSG00000232202,
ENSG00000232212, ENSG00000232220, ENSG00000232238, ENSG00000232273, ENSG00000232320, ENSG00000232412, ENSG00000232445, ENSG00000232480, ENSG00000232491, ENSG00000232504, ENSG00000232599, ENSG00000232722, ENSG00000232768, ENSG00000232824, ENSG00000232909, ENSG00000232912, ENSG00000232970, ENSG00000233028, ENSG00000233058, ENSG00000233098, ENSG00000233108, ENSG00000233170, ENSG00000233203, ENSG00000233225, ENSG00000233246,
ENSG00000233255, ENSG00000233396, ENSG00000233483, ENSG00000233491, ENSG00000233509, ENSG00000233516, ENSG00000233541, ENSG00000233547, ENSG00000233639, ENSG00000233664, ENSG00000233723, ENSG00000233797, ENSG00000233806, ENSG00000233825, ENSG00000233836, ENSG00000233871, ENSG00000233905, ENSG00000233929, ENSG00000233937, ENSG00000234026, ENSG00000234036, ENSG00000234062, ENSG00000234076, ENSG00000234233, ENSG00000234261,
ENSG00000234283, ENSG00000234336, ENSG00000234350, ENSG00000234477, ENSG00000234494, ENSG00000234509, ENSG00000234571, ENSG00000234617, ENSG00000234636, ENSG00000234648, ENSG00000234678, ENSG00000234685, ENSG00000234688, ENSG00000234690, ENSG00000234771, ENSG00000234775, ENSG00000234789, ENSG00000234814, ENSG00000234816, ENSG00000234832, ENSG00000234961, ENSG00000234997, ENSG00000235010, ENSG00000235013, ENSG00000235021,
ENSG00000235042, ENSG00000235052, ENSG00000235079, ENSG00000235084, ENSG00000235121, ENSG00000235141, ENSG00000235159, ENSG00000235189, ENSG00000235214, ENSG00000235237, ENSG00000235280, ENSG00000235316, ENSG00000235354, ENSG00000235501, ENSG00000235510, ENSG00000235549, ENSG00000235586, ENSG00000235636, ENSG00000235685, ENSG00000235790, ENSG00000235910, ENSG00000235911, ENSG00000235924, ENSG00000235944, ENSG00000236017,
ENSG00000236021, ENSG00000236153, ENSG00000236156, ENSG00000236200, ENSG00000236255, ENSG00000236269, ENSG00000236352, ENSG00000236500, ENSG00000236514, ENSG00000236519, ENSG00000236527, ENSG00000236542, ENSG00000236549, ENSG00000236591, ENSG00000236617, ENSG00000236677, ENSG00000236751, ENSG00000236807, ENSG00000236816, ENSG00000237004, ENSG00000237021, ENSG00000237054, ENSG00000237092, ENSG00000237126, ENSG00000237193,
ENSG00000237268, ENSG00000237298, ENSG00000237301, ENSG00000237352, ENSG00000237436, ENSG00000237438, ENSG00000237517, ENSG00000237753, ENSG00000237786, ENSG00000237854, ENSG00000237863, ENSG00000237864, ENSG00000237888, ENSG00000237922, ENSG00000237945, ENSG00000237980, ENSG00000238045, ENSG00000238058, ENSG00000238123, ENSG00000238132, ENSG00000238166, ENSG00000238266, ENSG00000238268, ENSG00000238279, ENSG00000238285,
ENSG00000238287, ENSG00000238290, ENSG00000238755, ENSG00000239445, ENSG00000239486, ENSG00000239500, ENSG00000239503, ENSG00000239523, ENSG00000239569, ENSG00000239614, ENSG00000239828, ENSG00000239881, ENSG00000239899, ENSG00000239911, ENSG00000239969, ENSG00000239985, ENSG00000240050, ENSG00000240063, ENSG00000240132, ENSG00000240163, ENSG00000240338, ENSG00000240429, ENSG00000240524, ENSG00000240790, ENSG00000240875,
ENSG00000241146, ENSG00000241383, ENSG00000241411, ENSG00000241621, ENSG00000241622, ENSG00000241907, ENSG00000241990, ENSG00000242073, ENSG00000242242, ENSG00000242337, ENSG00000242531, ENSG00000242759, ENSG00000243024, ENSG00000243225, ENSG00000243479, ENSG00000243501, ENSG00000243766, ENSG00000243993, ENSG00000244036, ENSG00000244167, ENSG00000244239, ENSG00000244265, ENSG00000244513, ENSG00000244541, ENSG00000244560,
ENSG00000244573, ENSG00000244619, ENSG00000244627, ENSG00000244641, ENSG00000244676, ENSG00000244879, ENSG00000245059, ENSG00000245112, ENSG00000245156, ENSG00000245281, ENSG00000245322, ENSG00000245330, ENSG00000245385, ENSG00000245468, ENSG00000245526, ENSG00000245552, ENSG00000245694, ENSG00000245750, ENSG00000245768, ENSG00000245904, ENSG00000245910, ENSG00000245958, ENSG00000245970, ENSG00000246095, ENSG00000246250,
ENSG00000246263, ENSG00000246323, ENSG00000246334, ENSG00000246560, ENSG00000246575, ENSG00000246596, ENSG00000246877, ENSG00000246889, ENSG00000246982, ENSG00000247049, ENSG00000247199, ENSG00000247317, ENSG00000247324, ENSG00000247570, ENSG00000247735, ENSG00000247844, ENSG00000248092, ENSG00000248101, ENSG00000248121, ENSG00000248155, ENSG00000248161, ENSG00000248235, ENSG00000248238, ENSG00000248275, ENSG00000248278,
ENSG00000248334, ENSG00000248337, ENSG00000248397, ENSG00000248503, ENSG00000248515, ENSG00000248587, ENSG00000248668, ENSG00000248693, ENSG00000248696, ENSG00000248740, ENSG00000248821, ENSG00000248903, ENSG00000248925, ENSG00000248996, ENSG00000249085, ENSG00000249141, ENSG00000249175, ENSG00000249207, ENSG00000249216, ENSG00000249240, ENSG00000249353, ENSG00000249378, ENSG00000249421, ENSG00000249494, ENSG00000249540,
ENSG00000249572, ENSG00000249590, ENSG00000249599, ENSG00000249650, ENSG00000249669, ENSG00000249673, ENSG00000249679, ENSG00000249738, ENSG00000249740, ENSG00000249741, ENSG00000249773, ENSG00000249776, ENSG00000249786, ENSG00000249846, ENSG00000249898, ENSG00000249947, ENSG00000249985, ENSG00000249986, ENSG00000249996, ENSG00000250016, ENSG00000250039, ENSG00000250045, ENSG00000250061, ENSG00000250159, ENSG00000250222,
ENSG00000250243, ENSG00000250264, ENSG00000250282, ENSG00000250299, ENSG00000250343, ENSG00000250349, ENSG00000250362, ENSG00000250600, ENSG00000250622, ENSG00000250629, ENSG00000250634, ENSG00000250644, ENSG00000250692, ENSG00000250762, ENSG00000250770, ENSG00000250778, ENSG00000250938, ENSG00000250979, ENSG00000250995, ENSG00000251015, ENSG00000251079, ENSG00000251105, ENSG00000251131, ENSG00000251151, ENSG00000251161,
ENSG00000251298, ENSG00000251301, ENSG00000251396, ENSG00000251445, ENSG00000251484, ENSG00000251508, ENSG00000251535, ENSG00000251537, ENSG00000251539, ENSG00000251569, ENSG00000251583, ENSG00000251604, ENSG00000251614, ENSG00000252139, ENSG00000252192, ENSG00000252211, ENSG00000252787, ENSG00000253102, ENSG00000253125, ENSG00000253133, ENSG00000253172, ENSG00000253196, ENSG00000253217, ENSG00000253227, ENSG00000253320,
ENSG00000253390, ENSG00000253395, ENSG00000253455, ENSG00000253477, ENSG00000253535, ENSG00000253549, ENSG00000253552, ENSG00000253553, ENSG00000253563, ENSG00000253582, ENSG00000253603, ENSG00000253618, ENSG00000253633, ENSG00000253653, ENSG00000253669, ENSG00000253695, ENSG00000253720, ENSG00000253771, ENSG00000253810, ENSG00000253852, ENSG00000253853, ENSG00000253865, ENSG00000253875, ENSG00000253882, ENSG00000253884,
ENSG00000253893, ENSG00000253912, ENSG00000253917, ENSG00000253961, ENSG00000254010, ENSG00000254027, ENSG00000254119, ENSG00000254131, ENSG00000254223, ENSG00000254271, ENSG00000254275, ENSG00000254286, ENSG00000254333, ENSG00000254348, ENSG00000254363, ENSG00000254367, ENSG00000254483, ENSG00000254509, ENSG00000254554, ENSG00000254610, ENSG00000254635, ENSG00000254678, ENSG00000254699, ENSG00000254732, ENSG00000254762,
ENSG00000254779, ENSG00000254791, ENSG00000254842, ENSG00000254854, ENSG00000254860, ENSG00000254929, ENSG00000255045, ENSG00000255050, ENSG00000255054, ENSG00000255073, ENSG00000255104, ENSG00000255121, ENSG00000255125, ENSG00000255136, ENSG00000255139, ENSG00000255144, ENSG00000255145, ENSG00000255182, ENSG00000255198, ENSG00000255234, ENSG00000255236, ENSG00000255254, ENSG00000255292, ENSG00000255326, ENSG00000255339,
ENSG00000255358, ENSG00000255400, ENSG00000255427, ENSG00000255432, ENSG00000255439, ENSG00000255507, ENSG00000255508, ENSG00000255513, ENSG00000255517, ENSG00000255552, ENSG00000255568, ENSG00000255663, ENSG00000255730, ENSG00000255790, ENSG00000255835, ENSG00000255864, ENSG00000255872, ENSG00000255900, ENSG00000255916, ENSG00000255921, ENSG00000255949, ENSG00000255966, ENSG00000255992, ENSG00000256007, ENSG00000256028,
ENSG00000256030, ENSG00000256044, ENSG00000256073, ENSG00000256083, ENSG00000256098, ENSG00000256100, ENSG00000256108, ENSG00000256206, ENSG00000256221, ENSG00000256248, ENSG00000256372, ENSG00000256377, ENSG00000256407, ENSG00000256500, ENSG00000256514, ENSG00000256518, ENSG00000256566, ENSG00000256591, ENSG00000256594, ENSG00000256632, ENSG00000256646, ENSG00000256650, ENSG00000256742, ENSG00000256825, ENSG00000256861,
ENSG00000256950, ENSG00000256966, ENSG00000256994, ENSG00000257052, ENSG00000257097, ENSG00000257129, ENSG00000257135, ENSG00000257146, ENSG00000257155, ENSG00000257221, ENSG00000257252, ENSG00000257303, ENSG00000257319, ENSG00000257327, ENSG00000257341, ENSG00000257342, ENSG00000257355, ENSG00000257379, ENSG00000257433, ENSG00000257464, ENSG00000257512, ENSG00000257520, ENSG00000257545, ENSG00000257599, ENSG00000257622,
ENSG00000257718, ENSG00000257767, ENSG00000257800, ENSG00000257818, ENSG00000257830, ENSG00000257839, ENSG00000257847, ENSG00000257921, ENSG00000257953, ENSG00000258017, ENSG00000258048, ENSG00000258082, ENSG00000258101, ENSG00000258104, ENSG00000258114, ENSG00000258130, ENSG00000258186, ENSG00000258256, ENSG00000258285, ENSG00000258311, ENSG00000258325, ENSG00000258384, ENSG00000258404, ENSG00000258415, ENSG00000258446,
ENSG00000258457, ENSG00000258465, ENSG00000258503, ENSG00000258529, ENSG00000258531, ENSG00000258539, ENSG00000258568, ENSG00000258569, ENSG00000258633, ENSG00000258636, ENSG00000258653, ENSG00000258655, ENSG00000258658, ENSG00000258674, ENSG00000258677, ENSG00000258691, ENSG00000258704, ENSG00000258728, ENSG00000258741, ENSG00000258748, ENSG00000258773, ENSG00000258777, ENSG00000258790, ENSG00000258881, ENSG00000258917,
ENSG00000258924, ENSG00000258957, ENSG00000258968, ENSG00000258982, ENSG00000258999, ENSG00000259023, ENSG00000259053, ENSG00000259054, ENSG00000259060, ENSG00000259066, ENSG00000259068, ENSG00000259080, ENSG00000259088, ENSG00000259098, ENSG00000259115, ENSG00000259130, ENSG00000259132, ENSG00000259164, ENSG00000259171, ENSG00000259215, ENSG00000259235, ENSG00000259251, ENSG00000259275, ENSG00000259280, ENSG00000259316,
ENSG00000259319, ENSG00000259347, ENSG00000259349, ENSG00000259354, ENSG00000259357, ENSG00000259358, ENSG00000259363, ENSG00000259424, ENSG00000259433, ENSG00000259467, ENSG00000259474, ENSG00000259475, ENSG00000259498, ENSG00000259515, ENSG00000259522, ENSG00000259532, ENSG00000259577, ENSG00000259579, ENSG00000259595, ENSG00000259615, ENSG00000259637, ENSG00000259641, ENSG00000259652, ENSG00000259657, ENSG00000259685,
ENSG00000259687, ENSG00000259700, ENSG00000259717, ENSG00000259720, ENSG00000259723, ENSG00000259753, ENSG00000259774, ENSG00000259784, ENSG00000259788, ENSG00000259826, ENSG00000259827, ENSG00000259843, ENSG00000259846, ENSG00000259863, ENSG00000259867, ENSG00000259934, ENSG00000259943, ENSG00000259984, ENSG00000259990, ENSG00000260000, ENSG00000260007, ENSG00000260018, ENSG00000260057, ENSG00000260081, ENSG00000260093,
ENSG00000260101, ENSG00000260148, ENSG00000260165, ENSG00000260170, ENSG00000260213, ENSG00000260219, ENSG00000260233, ENSG00000260239, ENSG00000260249, ENSG00000260274, ENSG00000260281, ENSG00000260282, ENSG00000260285, ENSG00000260308, ENSG00000260338, ENSG00000260342, ENSG00000260345, ENSG00000260350, ENSG00000260352, ENSG00000260404, ENSG00000260430, ENSG00000260475, ENSG00000260488, ENSG00000260493, ENSG00000260498,
ENSG00000260519, ENSG00000260526, ENSG00000260537, ENSG00000260565, ENSG00000260572, ENSG00000260584, ENSG00000260641, ENSG00000260650, ENSG00000260657, ENSG00000260658, ENSG00000260669, ENSG00000260714, ENSG00000260729, ENSG00000260735, ENSG00000260742, ENSG00000260774, ENSG00000260778, ENSG00000260803, ENSG00000260806, ENSG00000260874, ENSG00000260899, ENSG00000260908, ENSG00000260923, ENSG00000260927, ENSG00000260944,
ENSG00000260992, ENSG00000261002, ENSG00000261029, ENSG00000261067, ENSG00000261071, ENSG00000261130, ENSG00000261147, ENSG00000261197, ENSG00000261202, ENSG00000261220, ENSG00000261227, ENSG00000261242, ENSG00000261259, ENSG00000261263, ENSG00000261349, ENSG00000261419, ENSG00000261420, ENSG00000261423, ENSG00000261427, ENSG00000261431, ENSG00000261439, ENSG00000261459, ENSG00000261485, ENSG00000261553, ENSG00000261575,
ENSG00000261595, ENSG00000261614, ENSG00000261691, ENSG00000261717, ENSG00000261719, ENSG00000261727, ENSG00000261759, ENSG00000261832, ENSG00000261868, ENSG00000261884, ENSG00000261886, ENSG00000262001, ENSG00000262099, ENSG00000262304, ENSG00000262420, ENSG00000262434, ENSG00000262481, ENSG00000262560, ENSG00000262583, ENSG00000262587, ENSG00000262619, ENSG00000262633, ENSG00000262660, ENSG00000262670, ENSG00000262728,
ENSG00000262831, ENSG00000262870, ENSG00000262879, ENSG00000262903, ENSG00000262962, ENSG00000263020, ENSG00000263063, ENSG00000263146, ENSG00000263212, ENSG00000263293, ENSG00000263307, ENSG00000263311, ENSG00000263312, ENSG00000263345, ENSG00000263370, ENSG00000263551, ENSG00000263585, ENSG00000263620, ENSG00000263627, ENSG00000263731, ENSG00000263809, ENSG00000263884, ENSG00000263917, ENSG00000263934, ENSG00000263963,
ENSG00000264057, ENSG00000264058, ENSG00000264066, ENSG00000264070, ENSG00000264187, ENSG00000264193, ENSG00000264289, ENSG00000264296, ENSG00000264300, ENSG00000264538, ENSG00000264545, ENSG00000264575, ENSG00000264589, ENSG00000264668, ENSG00000264772, ENSG00000264834, ENSG00000264845, ENSG00000264860, ENSG00000264920, ENSG00000265008, ENSG00000265015, ENSG00000265028, ENSG00000265179, ENSG00000265257, ENSG00000265313,
ENSG00000265342, ENSG00000265401, ENSG00000265408, ENSG00000265451, ENSG00000265818, ENSG00000265888, ENSG00000265897, ENSG00000266036, ENSG00000266050, ENSG00000266086, ENSG00000266101, ENSG00000266149, ENSG00000266202, ENSG00000266302, ENSG00000266304, ENSG00000266441, ENSG00000266473, ENSG00000266527, ENSG00000266575, ENSG00000266673, ENSG00000266824, ENSG00000266844, ENSG00000266885, ENSG00000266904, ENSG00000266929,
ENSG00000266950, ENSG00000266955, ENSG00000266960, ENSG00000266969, ENSG00000266978, ENSG00000267001, ENSG00000267002, ENSG00000267022, ENSG00000267036, ENSG00000267059, ENSG00000267110, ENSG00000267120, ENSG00000267121, ENSG00000267125, ENSG00000267140, ENSG00000267144, ENSG00000267147, ENSG00000267165, ENSG00000267168, ENSG00000267179, ENSG00000267188, ENSG00000267191, ENSG00000267228, ENSG00000267239, ENSG00000267261,
ENSG00000267265, ENSG00000267278, ENSG00000267280, ENSG00000267282, ENSG00000267299, ENSG00000267314, ENSG00000267317, ENSG00000267321, ENSG00000267322, ENSG00000267325, ENSG00000267332, ENSG00000267334, ENSG00000267340, ENSG00000267348, ENSG00000267355, ENSG00000267360, ENSG00000267375, ENSG00000267395, ENSG00000267416, ENSG00000267422, ENSG00000267432, ENSG00000267436, ENSG00000267446, ENSG00000267475, ENSG00000267477,
ENSG00000267484, ENSG00000267519, ENSG00000267530, ENSG00000267552, ENSG00000267581, ENSG00000267582, ENSG00000267592, ENSG00000267594, ENSG00000267595, ENSG00000267598, ENSG00000267604, ENSG00000267629, ENSG00000267642, ENSG00000267676, ENSG00000267699, ENSG00000267737, ENSG00000267740, ENSG00000267750, ENSG00000267751, ENSG00000267760, ENSG00000267764, ENSG00000267778, ENSG00000267827, ENSG00000267852, ENSG00000267858,
ENSG00000267905, ENSG00000267952, ENSG00000267980, ENSG00000267986, ENSG00000268015, ENSG00000268061, ENSG00000268083, ENSG00000268107, ENSG00000268133, ENSG00000268163, ENSG00000268173, ENSG00000268186, ENSG00000268230, ENSG00000268266, ENSG00000268279, ENSG00000268364, ENSG00000268400, ENSG00000268614, ENSG00000268643, ENSG00000268744, ENSG00000268750, ENSG00000268790, ENSG00000268797, ENSG00000268858, ENSG00000268870,
ENSG00000268889, ENSG00000268983, ENSG00000269019, ENSG00000269026, ENSG00000269032, ENSG00000269038, ENSG00000269054, ENSG00000269107, ENSG00000269110, ENSG00000269139, ENSG00000269145, ENSG00000269148, ENSG00000269172, ENSG00000269303, ENSG00000269304, ENSG00000269307, ENSG00000269352, ENSG00000269388, ENSG00000269403, ENSG00000269476, ENSG00000269486, ENSG00000269516, ENSG00000269533, ENSG00000269546, ENSG00000269547,
ENSG00000269590, ENSG00000269646, ENSG00000269749, ENSG00000269755, ENSG00000269800, ENSG00000269859, ENSG00000269921, ENSG00000269939, ENSG00000269954, ENSG00000269961, ENSG00000269968, ENSG00000270024, ENSG00000270069, ENSG00000270084, ENSG00000270136, ENSG00000270149, ENSG00000270177, ENSG00000270223, ENSG00000270299, ENSG00000270316, ENSG00000270330, ENSG00000270332, ENSG00000270344, ENSG00000270412, ENSG00000270419,
ENSG00000270441, ENSG00000270504, ENSG00000270562, ENSG00000270604, ENSG00000270605, ENSG00000270607, ENSG00000270673, ENSG00000270711, ENSG00000270761, ENSG00000270775, ENSG00000270804, ENSG00000270808, ENSG00000270811, ENSG00000270839, ENSG00000270872, ENSG00000270876, ENSG00000270892, ENSG00000270954, ENSG00000270982, ENSG00000271002, ENSG00000271040, ENSG00000271075, ENSG00000271099, ENSG00000271119, ENSG00000271192,
ENSG00000271200, ENSG00000271253, ENSG00000271335, ENSG00000271380, ENSG00000271395, ENSG00000271443, ENSG00000271474, ENSG00000271538, ENSG00000271576, ENSG00000271581, ENSG00000271707, ENSG00000271714, ENSG00000271741, ENSG00000271784, ENSG00000271853, ENSG00000271855, ENSG00000271857, ENSG00000271874, ENSG00000271888, ENSG00000271918, ENSG00000271938, ENSG00000271949, ENSG00000271991, ENSG00000272057, ENSG00000272081,
ENSG00000272086, ENSG00000272104, ENSG00000272139, ENSG00000272145, ENSG00000272146, ENSG00000272162, ENSG00000272170, ENSG00000272172, ENSG00000272192, ENSG00000272195, ENSG00000272205, ENSG00000272250, ENSG00000272259, ENSG00000272269, ENSG00000272273, ENSG00000272274, ENSG00000272277, ENSG00000272282, ENSG00000272297, ENSG00000272384, ENSG00000272410, ENSG00000272438, ENSG00000272446, ENSG00000272459, ENSG00000272476,
ENSG00000272502, ENSG00000272523, ENSG00000272524, ENSG00000272525, ENSG00000272556, ENSG00000272562, ENSG00000272617, ENSG00000272645, ENSG00000272647, ENSG00000272657, ENSG00000272662, ENSG00000272663, ENSG00000272677, ENSG00000272679, ENSG00000272692, ENSG00000272693, ENSG00000272710, ENSG00000272721, ENSG00000272734, ENSG00000272741, ENSG00000272752, ENSG00000272762, ENSG00000272772, ENSG00000272822, ENSG00000272853,
ENSG00000272869, ENSG00000272888, ENSG00000272894, ENSG00000272896, ENSG00000272911, ENSG00000272916, ENSG00000272921, ENSG00000272931, ENSG00000272933, ENSG00000272969, ENSG00000272980, ENSG00000272994, ENSG00000273004, ENSG00000273015, ENSG00000273025, ENSG00000273046, ENSG00000273047, ENSG00000273049, ENSG00000273062, ENSG00000273066, ENSG00000273084, ENSG00000273106, ENSG00000273129, ENSG00000273154, ENSG00000273155,
ENSG00000273179, ENSG00000273184, ENSG00000273189, ENSG00000273217, ENSG00000273249, ENSG00000273259, ENSG00000273269, ENSG00000273270, ENSG00000273297, ENSG00000273299, ENSG00000273340, ENSG00000273341, ENSG00000273345, ENSG00000273432, ENSG00000273472, ENSG00000273485, ENSG00000273509, ENSG00000273512, ENSG00000273571, ENSG00000273596, ENSG00000273623, ENSG00000273654, ENSG00000273658, ENSG00000273674, ENSG00000273677,
ENSG00000273724, ENSG00000273734, ENSG00000273784, ENSG00000273796, ENSG00000273961, ENSG00000273998, ENSG00000274086, ENSG00000274259, ENSG00000274269, ENSG00000274310, ENSG00000274322, ENSG00000274430, ENSG00000274500, ENSG00000274605, ENSG00000274642, ENSG00000274717, ENSG00000274721, ENSG00000274760, ENSG00000274798, ENSG00000274817, ENSG00000274823, ENSG00000274845, ENSG00000274874, ENSG00000274884, ENSG00000274922,
ENSG00000274934, ENSG00000275069, ENSG00000275103, ENSG00000275121, ENSG00000275198, ENSG00000275294, ENSG00000275372, ENSG00000275386, ENSG00000275437, ENSG00000275468, ENSG00000275527, ENSG00000275559, ENSG00000275630, ENSG00000275645, ENSG00000275646, ENSG00000275674, ENSG00000275693, ENSG00000275784, ENSG00000275833, ENSG00000275944, ENSG00000276015, ENSG00000276074, ENSG00000276087, ENSG00000276089, ENSG00000276116,
ENSG00000276141, ENSG00000276185, ENSG00000276302, ENSG00000276386, ENSG00000276418, ENSG00000276528, ENSG00000276576, ENSG00000276609, ENSG00000276678, ENSG00000276718, ENSG00000276784, ENSG00000276805, ENSG00000276884, ENSG00000276991, ENSG00000277013, ENSG00000277041, ENSG00000277072, ENSG00000277108, ENSG00000277112, ENSG00000277129, ENSG00000277142, ENSG00000277324, ENSG00000277427, ENSG00000277460, ENSG00000277496,
ENSG00000277502, ENSG00000277511, ENSG00000277524, ENSG00000277599, ENSG00000277602, ENSG00000277752, ENSG00000277782, ENSG00000277830, ENSG00000277922, ENSG00000277957, ENSG00000277968, ENSG00000277986, ENSG00000278013, ENSG00000278045, ENSG00000278050, ENSG00000278077, ENSG00000278083, ENSG00000278144, ENSG00000278151, ENSG00000278217, ENSG00000278234, ENSG00000278287, ENSG00000278400, ENSG00000278498, ENSG00000278513,
ENSG00000278643, ENSG00000278773, ENSG00000278822, ENSG00000278868, ENSG00000278876, ENSG00000278887, ENSG00000278905, ENSG00000278922, ENSG00000278941, ENSG00000278952, ENSG00000278982, ENSG00000278993, ENSG00000278994, ENSG00000279009, ENSG00000279029, ENSG00000279035, ENSG00000279048, ENSG00000279063, ENSG00000279068, ENSG00000279075, ENSG00000279086, ENSG00000279114, ENSG00000279117, ENSG00000279140, ENSG00000279152,
ENSG00000279161, ENSG00000279164, ENSG00000279198, ENSG00000279212, ENSG00000279227, ENSG00000279235, ENSG00000279243, ENSG00000279257, ENSG00000279259, ENSG00000279283, ENSG00000279304, ENSG00000279306, ENSG00000279329, ENSG00000279362, ENSG00000279369, ENSG00000279378, ENSG00000279393, ENSG00000279407, ENSG00000279428, ENSG00000279443, ENSG00000279446, ENSG00000279450, ENSG00000279453, ENSG00000279473, ENSG00000279489,
ENSG00000279491, ENSG00000279503, ENSG00000279528, ENSG00000279536, ENSG00000279539, ENSG00000279569, ENSG00000279576, ENSG00000279584, ENSG00000279601, ENSG00000279605, ENSG00000279609, ENSG00000279610, ENSG00000279613, ENSG00000279625, ENSG00000279631, ENSG00000279641, ENSG00000279663, ENSG00000279673, ENSG00000279686, ENSG00000279689, ENSG00000279691, ENSG00000279692, ENSG00000279708, ENSG00000279711, ENSG00000279716,
ENSG00000279742, ENSG00000279753, ENSG00000279791, ENSG00000279792, ENSG00000279796, ENSG00000279799, ENSG00000279806, ENSG00000279809, ENSG00000279821, ENSG00000279827, ENSG00000279840, ENSG00000279845, ENSG00000279859, ENSG00000279865, ENSG00000279879, ENSG00000279883, ENSG00000279886, ENSG00000279901, ENSG00000279959, ENSG00000279983, ENSG00000279988, ENSG00000280040, ENSG00000280042, ENSG00000280046, ENSG00000280128,
ENSG00000280129, ENSG00000280138, ENSG00000280152, ENSG00000280160, ENSG00000280161, ENSG00000280163, ENSG00000280177, ENSG00000280186, ENSG00000280187, ENSG00000280194, ENSG00000280211, ENSG00000280233, ENSG00000280247, ENSG00000280277, ENSG00000280295, ENSG00000280303, ENSG00000280304, ENSG00000280311, ENSG00000280326, ENSG00000280331, ENSG00000280333, ENSG00000280351, ENSG00000280354, ENSG00000280365, ENSG00000280367
